Disease: hepatic veno-occlusive disease
Species: Caenorhabditis elegans
Database: Alliance of Genome Resources disease annotations
Description: A hepatic vascular disease that is characterized by obstruction of some of the small veins of the liver.
Identifier: DOID:0080177
Synonyms: hepatic veno-occlusive diseases; sinusoidal obstruction syndrome
Parent terms: is a hepatic vascular disease; is a Veno-Occlusive Disease
Evidence codes: IEA electronic annotation

Associated genes (6):
- zmp-2 (Matrix metalloproteinase-B): marker via orthology, IEA based on Mmp9 (Rno)
- zmp-3 (Matrix metalloproteinase-C): marker via orthology, IEA based on Mmp9 (Rno)
- gst-10 (Glutathione S-transferase P 10;glutathione transferase): implicated via orthology, IEA based on GSTM1 (Hsa)
- mthf-1 (putative methylenetetrahydrofolate reductase (NADPH)): implicated via orthology, IEA based on MTHFR (Hsa)
- K03B8.6 (uncharacterized protein): marker via orthology, IEA based on Mmp9 (Rno)
- gst-23 (Glutathione S-transferase): implicated via orthology, IEA based on GSTM1 (Hsa)
